mesenchymal to epithelial transition involved in metanephric renal vesicle formation
Mus musculus, Gene Ontology annotations

A transition where a mesenchymal cell establishes apical/basolateral polarity,forms intercellular adhesive junctions, synthesizes basement membrane components and becomes an epithelial cell that will contribute to the shaping of the metanephric renal vesicle.

Identifier: GO:0072285
Parent terms: is a mesenchymal to epithelial transition involved in metanephros morphogenesis; part of metanephric renal vesicle formation
Aspect: biological process
Evidence codes: IMP mutant phenotype

Genes annotated directly (1):
- Smo (smoothened, frizzled class receptor): involved in, IMP PMID:16396903
